Solute carrier family 63, sphingosine phosphate transporters (SLC63, SPNS)
Homo sapiens, HGNC gene groups

References: PMID:35901096.

Identifier: HGNC group 2212
Parent terms: subgroup of Solute carrier families (SLC)

Members (3):
- SPNS1 (SPNS lysolipid transporter 1, lysophospholipid)
- SPNS2 (SPNS lysolipid transporter 2, sphingosine-1-phosphate)
- SPNS3 (SPNS lysolipid transporter 3, sphingosine-1-phosphate (putative))
